Compound: TMP269
Species: Homo sapiens
Database: DGIdb

Targets (4):
- HDAC4 (histone deacetylase 4): inhibitor; GuideToPharmacology
- HDAC5 (histone deacetylase 5): inhibitor; GuideToPharmacology
- HDAC7 (histone deacetylase 7): inhibitor; GuideToPharmacology
- HDAC9 (histone deacetylase 9): inhibitor; GuideToPharmacology
